# GOBP_POSITIVE_REGULATION_OF_PROTEIN_MATURATION

Organism: Homo sapiens
Source: MSigDB 2026.2.Hs, GO biological process

positive regulation of protein maturation

Members (27):
- ADAM8 (ADAM metallopeptidase domain 8)
- ANGPTL8 (angiopoietin like 8)
- ANXA2 (annexin A2)
- ANXA2P2 (annexin A2 pseudogene 2)
- ASTL (astacin like metalloendopeptidase)
- BAG2 (BAG cochaperone 2)
- CCBE1 (collagen and calcium binding EGF domains 1)
- CLEC3B (C-type lectin domain family 3 member B)
- ENO1 (enolase 1)
- F12 (coagulation factor XII)
- GSK3B (glycogen synthase kinase 3 beta)
- GSN (gelsolin)
- HPN (hepsin)
- HPSE (heparanase)
- KLKB1 (kallikrein B1)
- MELTF (melanotransferrin)
- MMP14 (matrix metallopeptidase 14)
- MYH9 (myosin heavy chain 9)
- NKD2 (NKD inhibitor of Wnt signaling pathway 2)
- NLRC4 (NLR family CARD domain containing 4)
- PLGRKT (plasminogen receptor with a C-terminal lysine)
- RHBDD1 (rhomboid domain containing 1)
- S100A10 (S100 calcium binding protein A10)
- SUFU (SUFU negative regulator of hedgehog signaling)
- TFR2 (transferrin receptor 2)
- TNP1 (transition protein 1)
- TNP2 (transition protein 2)

Exact source: GO:1903319
